microRNA set: rno04115 p53 signaling pathway
Species: Rattus norvegicus
Database: miEAA, miRWalk Pathways mature

microRNAs (17):
- rno-miR-1-3p
- rno-miR-132-3p
- rno-miR-133a-3p
- rno-miR-15a-5p
- rno-miR-16-5p
- rno-miR-206-3p
- rno-miR-208a-3p
- rno-miR-21-5p
- rno-miR-30a-5p
- rno-miR-30b-5p
- rno-miR-30c-5p
- rno-miR-30d-5p
- rno-miR-30e-5p
- rno-miR-320-3p
- rno-miR-322-5p
- rno-miR-494-3p
- rno-miR-98-5p
